# PMC6300607-41467 2018 7620 MOESM9 ESM.xlsx-common BRD4-S KO MLL-AF9 loci-Unnamed 12 KMT2A

Organism: Homo sapiens
Source: Enrichr library Rummagene transcription factors
Set type: gene sets mined from supplementary tables of open-access papers
Resource: https://rummagene.com/

Genes (497):
AAK1, ABCA7, ABCB10, ACTA1, ACTN4, ADGRA2, ADGRL3, ADORA3, AFF1, AFG1L, AHNAK, AHRR, AKAP8, AKR1A1, AKT3, AMD1, AMPD2, ANGPTL1, ANKRD11, ANKS1A, AP2S1, APLP2, ARF1, ARHGAP1, ARHGAP25,
ARHGEF2, ARID1A, ARID1B, ARID2, ARL8B, ARMC5, ARMH1, ARRB1, ARTN, ASF1A, ATP2B4, ATP8B4, ATXN7L3, AVL9, AZIN1, B3GNT2, B3GNT7, B4GALT3, BATF3, BCL2, BCL2L10, BCLAF1, BCR, BICRAL, BIN2,
BMF, BRD3, BRD4, BTBD19, CACYBP, CAMKK2, CAP1, CAT, CBX4, CC2D1B, CCDC12, CCDC149, CCDC30, CCN4, CCND3, CCR2, CCSAP, CD300A, CD300LF, CDC14A, CDC73, CDCA5, CDH23, CDK19, CDK6,
CDKN1A, CDKN2C, CEBPD, CELF2, CEP170, CEP192, CEP350, CERS2, CFAP119, CFLAR, CHD2, CHST11, CHST13, CHSY1, CITED2, CLIC5, CLXN, CMIP, CNIH3, CNPY3, CNST, COL23A1, COQ8A, COX20, CPLANE2,
CPQ, CPT2, CREB3, CREG1, CRTAM, CSF1R, CSRP1, CTBP2, CTDSP1, CTDSP2, CTNNB1, CTPS1, CTSB, CXXC5, CYRIB, CYTH4, DCPS, DCTN4, DDO, DECR1, DEDD, DEDD2, DEF6, DENND1A, DENND1B,
DENND2D, DENND3, DENND4B, DERL1, DHRS2, DIO1, DMRTA2, DNAJC5B, DOCK8, DOK2, DOT1L, DPYSL2, DRC10, DRC8, DUSP10, DUSP3, DUSP6, EDEM1, EGFL7, EGLN1, EHD1, EIF3H, EIF4EBP1, EIF4EBP3, ELF1,
EPB41L2, EPN1, EPS8L3, ESYT2, ETV5, EVL, EXOSC4, FADS2, FAM107B, FAM20B, FAM53B, FANCE, FBXO5, FCER1G, FCMR, FDFT1, FGFR1, FKBP5, FLNB, FLRT1, FMNL1, FNBP1, FOXJ3, FOXP1, FOXP4,
FRY, FSCN1, FTH1, G0S2, GFI1, GLUL, GNAQ, GNG7, GPR132, GPR183, GRAMD4, GRIN2C, GRK6, GSDMC, GSE1, GTSF1L, H2AX, H6PD, HAAO, HCK, HCST, HHIPL2, HIPK1, HLX, HSH2D,
HTRA4, IBA57, ICOSLG, ID2, IGF2BP2, INPP5D, INSR, INTS7, IQSEC1, IRAG2, IRAK3, IRF2BP2, IRF2BPL, ITPR1, IZUMO4, JMJD1C, KANK1, KBTBD11, KCNAB2, KCNK5, KCNN2, KCTD10, KDM4C, KDM5B, KIF21B,
KIF26B, KIZ, KLHDC4, KLHL18, LAPTM5, LCP1, LCP2, LEFTY1, LEMD2, LIX1L, LMNA, LRIG2, LRRC8D, LRRFIP1, LTB4R, LYN, LYST, MACROH2A1, MADD, MAFA, MAP1LC3B, MAP1LC3B2, MAP3K1, MAP3K5, MBP,
MDGA1, MED13L, MEF2D, MGAT1, MGAT2, MIDEAS, MKNK1, MLLT1, MLLT10, MLLT11, MRFAP1, MRFAP1L1, MRTFA, MT1X, MT2A, MTR, MYB, MYH9, MYO1F, NACA, NADK, NAT9, NCALD, NCF2, NCK1,
NCK2, NDRG1, NDUFS2, NEK6, NEMP2, NFE2L1, NFX1, NHSL1, NIBAN3, NIPBL, NLRP3, NPLOC4, NR1H2, NR3C1, NSMAF, NTPCR, NUDT3, NUMB, NUP210L, OAF, OARD1, OSTM1, P2RX7, PACC1, PACSIN2,
PAG1, PARP1, PBX3, PDE3B, PDE4B, PDE4DIP, PDE7A, PECAM1, PFKFB4, PGAM1, PGAM4, PGS1, PHGDH, PHIP, PHLPP1, PIGV, PIWIL4, PLCG2, PLEC, PLEK, PLEKHO1, PMFBP1, PMVK, PNISR, PNOC,
PNRC1, POC1A, POFUT1, POLH, PPARD, PPCDC, PPIF, PPP2R5A, PRAG1, PRDM1, PRPF38B, PTEN, PTH1R, PTK2B, PTK7, PTTG1IP, PWWP2B, PWWP3A, QSOX1, QSOX2, RAB6B, RAC1, RAPGEF1, RARA, RASSF5,
RBM12B, RCSD1, REEP3, REEP4, RELT, RFX5, RHOG, RIMS3, RNF122, RNF139, RPRD2, RPS9, RRM2B, RSL24D1, RTN4, RUNX1, RUNX2, S100A11, S100A4, SAFB, SAMD10, SARAF, SARS1, SCAF11, SCMH1,
SDCBP, SELPLG, SENP6, SEPTIN9, SESN2, SETD7, SFT2D3, SH2B3, SH3BGRL3, SH3BP1, SH3GL1, SINHCAF, SKIDA1, SLA, SLC16A1, SLC22A15, SLC22A16, SLC25A19, SLC25A51, SLC25A52, SLC27A3, SLC35E1, SLC38A2, SLC6A6, SMAD3,
SMAP2, SMARCA2, SMG9, SMYD3, SPEN, SPI1, SRA1, SRGN, SRRD, SRSF3, ST3GAL1, ST3GAL3, ST3GAL4, STC2, STIM1, STING1, STK10, STPG4, STT3A, SUB1, SUN2, SUPT16H, SYK, SYNJ2, SYT11,
TACC1, TAF5L, TAGAP, TARBP1, TATDN3, TBC1D16, TBC1D20, TBC1D2B, TBC1D8, TCEA3, TEC, TFEB, TK2, TLE4, TM2D2, TMCO1, TMEM123, TNIP1, TNPO1, TNS3, TOE1, TOR1AIP1, TOR4A, TP53BP2, TP73,
TPM3, TRA2B, TRAF3IP3, TRERF1, TRIM25, TRIM55, TRPC4AP, TTC7A, TXLNA, TXNIP, TXNRD2, UBAC2, UBAP2, UBASH3B, UBE2D2, UCK2, UHRF2, USF1, USP2, USP32, USP6, VAMP5, VASP, VAV2, VEGFA,
VMP1, VSIR, WARS1, WBP4, WDR26, WDR6, WIPF1, WT1, XXYLT1, YWHAZ, ZBTB5, ZBTB7B, ZCCHC3, ZFP36L2, ZMIZ1, ZNF280D, ZNF414, ZNF648, ZNF687, ZNF692, ZSCAN2, ZYX

Study: PMC6300607
